Stellate cell, Pancreatic islet
Mus musculus, CellMarker 2.0

Cell Ontology: CL:0002410
Papers: Vertical sleeve gastrectomy triggers fast β-cell recovery upon overt diabetes. Molecular metabolism 2021 (PMID 34500108)
Tissue: Pancreatic islet
Condition: normal

Marker genes (1):
- Col1a2 (collagen, type I, alpha 2): experiment (PMID 34500108)
